Organism: Mus musculus
Source: Enrichr library MGI Mammalian Phenotype 2017
Set type: genes associated with a phenotype

Genes (9):
a Atp7a Ednrb Kitl Mitf Pax3 Recql4 Sox10 Tyr

Gene list: MP:0005171 absent coat pigmentation
